protein localization to cleavage furrow
Drosophila melanogaster, Gene Ontology annotations

A process in which a protein is transported to, or maintained in, a location within a cleavage furrow.

Identifier: GO:1905345
Synonyms: protein localisation in cleavage furrow; protein localisation to cleavage furrow; protein localization in cleavage furrow
Parent terms: is a protein localization to membrane; is a protein localization to cell division site; is a protein localization to cell periphery
Aspect: biological process
Evidence codes: IMP mutant phenotype

Genes annotated directly (2):
- alphaCOP (Coat Protein (coatomer) alpha): involved in, IMP PMID:22553212
- Rab1 (Rab1): involved in, IMP (has input sau) PMID:28100664
